# mir942

Organism: Homo sapiens
Source: Harmonizome dataset GeneRIF Biological Term Annotations
Set type: biological term
Association: gene-biological term associations from literature-supported statements describing functions of genes
Measurement: association by literature curation

microRNA 942. microRNAs (miRNAs) are short (20-24 nt) non-coding RNAs that are involved in post-transcriptional regulation of gene expression in multicellular organisms by affecting both the stability and translation of mRNAs. miRNAs are transcribed by RNA polymerase II as part of capped and polyadenylated primary transcripts (pri-miRNAs) that can be either protein-coding or non-coding. The primary transcript is cleaved by the Drosha ribonuclease III enzyme to produce an approximately 70-nt stem-loop precursor miRNA (pre-miRNA), which is further cleaved by the cytoplasmic Dicer ribonuclease to generate the mature miRNA and antisense miRNA star (miRNA*) products. The mature miRNA is incorporated into a RNA-induced silencing complex (RISC), which recognizes target mRNAs through imperfect base pairing with the miRNA and most commonly results in translational inhibition or destabilization of the target mRNA. The RefSeq represents the predicted microRNA stem-loop. [provided by RefSeq, Sep 2009] (NCBI Entrez Gene Database, 100126331)

Genes (2):
- MIR942 (microRNA 942)
- IFI27 (interferon alpha inducible protein 27)
